Organism: Homo sapiens
Source: Enrichr library GWAS Catalog 2025
Set type: genes mapped to variants associated with a trait
Resource: https://www.ebi.ac.uk/gwas

Genes (29):
ARHGAP18, ATL1, BOD1L1, CDH2, CDKL1, CLEC19A, CMTM8, DMAC2L, FHOD3, GPD1L, HAS2, IFI16, KIAA1328, L2HGDH, LAMA2, MAP4K5, NIN, NKX3-2, OSBPL10, RAB28, RBMS3, SAV1, SEL1L, SOS2, STT3B,
TM9SF2, TPGS2, TRA, ZNF860

Set: PERIODONTAL DISEASE-RELATED PHENOTYPE (SOCRANSKY)
